Organism: Caenorhabditis elegans
Source: Gene Ontology annotations
Aspect: molecular function
Evidence codes: IBA biological aspect of ancestor; IEA electronic annotation

Genes annotated directly (1):
- F08F3.4: enables, IEA; IBA

GO term: L-threonine 3-dehydrogenase activity
Catalysis of the reaction: L-threonine + NAD+ = (2S)-2-amino-3-oxobutanoate + NADH + H+.
Identifier: GO:0008743
Parent terms: is a oxidoreductase activity, acting on the CH-OH group of donors, NAD or NADP as acceptor
